growth in exponential phase: decreased rate (part 1 of 2)
Saccharomyces cerevisiae S288C, Saccharomyces Genome Database phenotype annotations

Growth in liquid culture during the exponential phase.

Child terms with annotated genes: growth in exponential phase: decreased rate (latrunculin A) (18); growth in exponential phase: decreased rate (vanillin) (1); growth in exponential phase: decreased rate (sirolimus) (2); growth in exponential phase: decreased rate (acetate) (2); growth in exponential phase: decreased rate (ethanol) (2); growth in exponential phase: decreased rate (resveratrol) (1); growth in exponential phase: decreased rate (lysine) (1); growth in exponential phase: decreased rate (amitrole) (1); growth in exponential phase: decreased rate (1-NM-PP1) (1); growth in exponential phase: decreased rate (sodium chloride) (2); growth in exponential phase: decreased rate (polyhexamethylene biguanide) (1); growth in exponential phase: decreased rate (glucitol) (1); growth in exponential phase: decreased rate (hydroquinone) (1); growth in exponential phase: decreased rate (hydrogen peroxide) (1)

Genes whose perturbation gives this phenotype (260):
- ACS2: null, classical genetics, rich (YPE) medium containing ethanol as carbon source, 54% slower than wild type cells PMID:19618123
- ACT1: conditional, classical genetics, elevated temperature (37°C) PMID:1935913; reduction of function, classical genetics, elevated temperature (37°C) PMID:1935913
- ADK1: null, classical genetics PMID:18433446; null, classical genetics, glucose (2%), specific rate of size increase (or growth) in the null mutant is reduced relative to wt in glucose-c PMID:28357252
- AIM44: null, classical genetics, decreased growth rate that may result from secondary septum thinning and lysis of daughter cells dur PMID:25416945
- ALD6: null, classical genetics PMID:9392076
- ALR1: null, classical genetics PMID:17926032
- ALT1: null, classical genetics, glucose plus alanine as sole nitrogen source PMID:19396236
- ARC15: null, classical genetics, YPD, doubling time is 7-9 hours, compared to 2-3 hours for wild type cells PMID:10377407
- ARC19: null, classical genetics, YPD, doubling time is 7-9 hours, compared to 2-3 hours for wild type cells PMID:10377407
- ARC35: null, classical genetics, YPD, doubling time is 7-9 hours, compared to 2-3 hours for wild type cells PMID:10377407
- ARC40: null, classical genetics, YPD, doubling time is 7-9 hours, compared to 2-3 hours for wild type cells PMID:10377407
- ARG82: null, classical genetics, permissive temperature (30°C) PMID:10720331; null, classical genetics, very slow growth of colonies after tetrad dissection PMID:2274024
- ARO8 (bifunctional 2-aminoadipate transaminase/aromatic-amino-acid:2-oxoglutarate transaminase): null, homozygous diploid, decreased growth rate and sugar consumption rate during fermentation; fermentation period extended e PMID:33852023
- ARO9: reduction of function, classical genetics PMID:6763508; null, homozygous diploid, decreased growth rate and sugar consumption rate during fermentation; fermentation period extended e PMID:33852023
- ARP1: null, classical genetics, permissive temperature (30°C), doubling time increased from 150 to 290 min at 30 deg C PMID:8069915
- ARP2: null, classical genetics, YPD, doubling time is 7-9 hours, compared to 2-3 hours for wild type cells PMID:10377407
- ARP3 (actin-related protein 3): null, classical genetics, YPD, doubling time is 7-9 hours, compared to 2-3 hours for wild type cells PMID:10377407
- ATG1: null, classical genetics, SD-N, decreased growth rate relative to wt during acute nitrogen starvation PMID:38425021
- ATG8 (ubiquitin-like protein ATG8): null, classical genetics, growth rate of the null mutant is slower compared to the wt control PMID:38258560; null, classical genetics, nitrogen starvation, growth rate of the null mutant is slower relative to the wt in nitrogen starvation media PMID:38258560
- ATS1: null, classical genetics, permissive temperature PMID:11994165
- BCK1: gain of function, classical genetics, modest growth defect with lower culture density after 24 hours growth PMID:10523653
- BDF1: null, classical genetics, doubling time increased to 147 min. in the null mutant compared to 81 min. for wt cells PMID:7791775
- BIR1: null, heterozygous diploid, 20-40% reduction in growth rate PMID:10702224
- BNR1: null, classical genetics, elevated temperature (35°C) PMID:32579428
- BUD16: null, classical genetics PMID:17696614
- BUD27: null, classical genetics, permissive temperature (30°C), doubling time of 2.34 hr compared to 1.52 hr for wild type PMID:19387492
- BUD32: reduction of function, classical genetics, doubling time increased from 1.6 hours in the wt control to 3.8 hours in the mutant PMID:18951093; reduction of function, classical genetics, doubling time increased from 1.6 hours in the wt control to 2.2 hours in the mutant PMID:18951093; reduction of function, classical genetics, doubling time increased from 1.6 hours in the wt control to 3.0 hours in the mutant PMID:18951093; 8 more
- CAF20 (Caf20p): overexpression, classical genetics PMID:9118949
- CAN1 (arginine permease CAN1): null, classical genetics, significant reduction in growth rate relative to wt in contrast to the S288C background; reverted to PMID:38903792
- CCA1: conditional, classical genetics, permissive temperature (30°C), similar effects with E189H and E189F PMID:18302315
- CCT7: reduction of function, classical genetics, doubling time increased from 2.05 to 3.47 hours PMID:34047865
- CDC14: reduction of function, classical genetics, growth rate similar to wt at low cell density but decreased as density increases and terminates grow PMID:36876065
- CDC21: conditional, classical genetics, permissive temperature (23°C) PMID:19362086
- CDC28: reduction of function, classical genetics, slightly reduced growth rate PMID:9891070; reduction of function, classical genetics, severely reduced growth rate PMID:9891070; reduction of function, classical genetics, moderately reduced growth rate PMID:9891070
- CDC42: conditional, classical genetics, permissive temperature (25°C), slight reduction in growth rate at the permissive temperature PMID:11706050
- CDC43: conditional, homozygous diploid, semi-permissive temperature (24°C) PMID:2195038
- CDC45: null, heterozygous diploid, reduction in growth rate with the mean doubling time increasing from 89 min in the wt control to 102 PMID:37907194
- CDC5: overexpression, classical genetics, doubling time increases from 96 to 174 min. PMID:8321244
- CDC55: conditional, classical genetics, reduced temperature (14°C) PMID:1656238
- CHC1: null, classical genetics PMID:24039741
- CHO2: null, classical genetics, null mutant has a lower k value, the specific rate at which cells increase in size, in synchronous,  PMID:36627750
- CPR7: null, classical genetics PMID:8873448
- CSF1: null, classical genetics, reduced growth rate relative to wt at both low (0.1 MPa) and high (25 MPa) pressure PMID:31797992
- CUZ1: overexpression, classical genetics, doubling time increased by 20% relative to wt PMID:24297164
- CWP1: null, classical genetics, slow growth rate during the logarithmic growth phase relative to wt PMID:39907841
- CYC8: null, classical genetics, increased doubling time relative to wt but with a similar final cell density; doubling time further  PMID:37566621
- CYR1: reduction of function, classical genetics, sucrose (100mM), significant, carbon-source specific growth impairment in a mutant defective in glucose- and acidific PMID:38521467
- CYS3: null, classical genetics, slightly dampened growth in rich media relative to wt PMID:38790694
- DBP2 (DEAD-box ATP-dependent RNA helicase DBP2): overexpression, classical genetics, maximum specific growth rate decreased by 15% relative to wt PMID:28360888
- DHH1: null, classical genetics PMID:19183481
- DIG1: null, classical genetics PMID:20852627
- DIS3: null, classical genetics PMID:9090058
- DNA2: reduction of function, classical genetics, significant increase in doubling time compared to wt PMID:31098407
- DNM1 (dynamin-related GTPase DNM1): reduction of function, classical genetics, exhibits slower growth with a doubling time of 3.98 hours PMID:34157431
- DOM34: null, homozygous diploid, permissive temperature (30°C) PMID:9584085; null, homozygous diploid, reduced temperature (15°C) PMID:9584085
- DRS1: dominant negative, classical genetics, defect observed in liquid culture but not on plates PMID:16449635
- DSL1: conditional, classical genetics, elevated temperature (37°C) PMID:11493604; conditional, classical genetics, permissive temperature (25°C) PMID:11493604
- DUT1 (bifunctional dITP/dUTP diphosphatase): reduction of function, classical genetics PMID:16617146; reduction of function, classical genetics, slightly reduced growth rate relative to wt PMID:31647103
- ELP2: null, classical genetics, permissive temperature (30°C), FACS analysis indicates G1 cell cycle delay PMID:11296232
- ELP3: null, classical genetics, permissive temperature (30°C), FACS analysis indicates G1 cell cycle delay PMID:11296232; null, classical genetics, permissive temperature (30°C) PMID:17018299
- EMW1: conditional, classical genetics, permissive temperature (25°C), doubling time increased from 90 min in wt to 270 min in the mutant PMID:21273246
- END3: null, classical genetics PMID:24039741
- ERG28: null, classical genetics, significant reduction in growth rate, especially during the early period of logarithmic growth; cell PMID:29319811
- ERV14: null, classical genetics, decreased growth rate at all glucose concentrations PMID:42026727
- ESA1 (NuA4 histone acetyltransferase complex catalytic subunit ESA1): reduction of function, classical genetics PMID:15964809
- FAB1 (1-phosphatidylinositol-3-phosphate 5-kinase): null, classical genetics, permissive temperature (23°C) PMID:7663021
- FHL1: null, classical genetics, extremely slow growth rate PMID:26022127; null, homozygous diploid, extremely slow growth rate PMID:26022127
- FKS1 (1,3-beta-D-glucan synthase): null, classical genetics, slow growth rate relative to wt PMID:40021629
- FPR1: null, classical genetics PMID:1705713
- FUN12: reduction of function, classical genetics, doubling time ~3-5X that of wild-type PMID:19029250; reduction of function, classical genetics, doubling time ~20% longer than wild-type PMID:19029250; reduction of function, classical genetics, doubling time almost double that of wild-type PMID:19029250; 4 more
- GAS1: null, classical genetics, slow growth rate during the logarithmic growth phase relative to wt PMID:39907841
- GAS5: null, classical genetics PMID:9090058
- GCD7: reduction of function, classical genetics, eIF2Bβ-V341D exhibits reduced growth rate, defect in global translation PMID:14993275
- GCR1: null, classical genetics, extremely slow growth rate PMID:26022127
- GLN3: overexpression, classical genetics, minimal medium with glutamate or glutamine as nitrogen sourc PMID:1682800
- GPA2: activation, homozygous diploid PMID:9384580
- GPI1: conditional, classical genetics, semi-permissive temperature (30°C), large increase in doubling time (640 min.) relative to the permissive temperature (~240 min.) PMID:8910381
- GPR1: null, classical genetics, sucrose (100mM), significant, carbon-source specific growth impairment in a mutant defective in glucose- and acidific PMID:38521467
- GRX2: null, classical genetics, reduced temperature (5°C), doubling time of a high density population grown at 5 deg C increases from 6 days in the wt control  PMID:36473846
- GSH1: null, classical genetics PMID:1687097
- GTO1: null, classical genetics, SC - lysine PMID:16936141; null, classical genetics, SC - threonine PMID:16936141; null, classical genetics, SD minimal media PMID:16936141
- GTR1: null, classical genetics, YMM | L-leucine (3mM), decreased growth in YMM medium supplement with leucine as nitrogen source PMID:29698392
- GTT2: null, classical genetics, reduced temperature (5°C), doubling time of a high density population grown at 5 deg C increases from 6 days in the wt control  PMID:36473846
- GUK1: reduction of function, classical genetics PMID:11063676
- HAC1: overexpression, classical genetics, cellular growth is retarded when HAC1 is expressed in the Tet-off-inducing condition using a 2μ plas PMID:39953902
- HCM1: overexpression, classical genetics, slower exponential phase growth; higher stationary phase culture densities PMID:20847055
- HOF1: null, classical genetics, elevated temperature (34°C), growth defect at elevated temperature partially suppressed by a bud6 null mutant PMID:30076201; null, classical genetics, elevated temperature (35°C) PMID:32579428
- HPR1: reduction of function, classical genetics PMID:8647385; null, classical genetics PMID:18614048
- HRT3: overexpression, classical genetics PMID:31789040
- HSP12 (lipid-binding protein HSP12): null, classical genetics, slow growth rate during the logarithmic growth phase relative to wt PMID:39907841
- HSP82: conditional, classical genetics, permissive temperature (25°C) PMID:7791797
- HTB1: unspecified, classical genetics PMID:19255247
- HXK2: reduction of function, classical genetics, minimal medium PMID:2685571; null, classical genetics, fructose (2%), significant reduction in growth rates relative to wt in fructose-containing media; cells eventually  PMID:38697344; null, classical genetics, glucose (2%), significant reduction in growth rate relative to wt in glucose-containing media; cells eventually re PMID:38697344; 1 more
- IKI1: null, classical genetics, permissive temperature (30°C), FACS analysis indicates G1 cell cycle delay PMID:11296232
- IKI3: null, classical genetics, permissive temperature (30°C), FACS analysis indicates G1 cell cycle delay PMID:11296232
- IML1: null, classical genetics, elevated temperature (42°C), significant reduction in growth rate at high temperature relative to wt PMID:39230763
- IPK1 (inositol pentakisphosphate 2-kinase): null, classical genetics, slow growth relative to wt PMID:36528179
- IRE1: null, classical genetics, growth rate is 0.136 h-1 compared to 0.312 h-1 in wt cells; null mutant attains stationary phase lat PMID:36757110
- KCS1: null, classical genetics PMID:10827188
- KIN28: conditional, classical genetics, partial decrease in growth rate and over time attains growth densities comparable to uninhibited cel PMID:27477907; conditional, classical genetics, growth rate, as measured by doubling time, is halved in the presence of 40 nM chloromethylketone (CM PMID:27477907
- KTI11: null, classical genetics, permissive temperature PMID:11994165
- KTI12: null, classical genetics, permissive temperature (30°C), FACS analysis indicates G1 cell cycle delay PMID:11296232
- LAG1: null, classical genetics, somewhat slower growth rate relative to wt cells PMID:39719180
- LAS17: null, classical genetics PMID:24039741
- LOC1: null, classical genetics, 2-fold increased doubling time relative to wt cells PMID:39558160
- LRP1: null, classical genetics, doubling time about 20% longer than wt PMID:17704127
- LSM1: null, classical genetics, permissive temperature (23°C), slow growth rate at 23 and 30 deg C PMID:10428970; null, classical genetics PMID:19183481
- LSM4: reduction of function, classical genetics, slightly decreased growth rate relative to wt cells PMID:37762007
- LSM6: null, classical genetics, permissive temperature (23°C), slow growth rate at 23 and 30 deg C PMID:10428970
- LSM7: null, classical genetics, permissive temperature (23°C), slow growth rate at 23 and 30 deg C PMID:10428970
- MAK3: null, classical genetics, subtle growth defect in glucose or raffinose-containing media; inability to reach the same growth ma PMID:33600573
- MBP1: null, homozygous diploid, slow growth; OD 600 at 36 hours is reduced to 94% that of wt cells PMID:34346754; overexpression, homozygous diploid, slow growth; OD 600 at 36 hours is reduced to 82.2% that of wt cells PMID:34346754
- MCM1: reduction of function, classical genetics PMID:12509445
- MCM2: null, heterozygous diploid, reduction in growth rate with the mean doubling time increasing from 89 min in the wt control to 97  PMID:37907194
- MCM3: null, heterozygous diploid, reduction in growth rate with the mean doubling time increasing from 89 min in the wt control to 97  PMID:37907194
- MCM4: null, heterozygous diploid, reduction in growth rate with the mean doubling time increasing from 89 min in the wt control to 102 PMID:37907194
- MCM5: reduction of function, classical genetics, permissive temperature (22°C), doubling time increases relative to wt from 2 hrs to 5 hrs PMID:18660534; null, heterozygous diploid, reduction in growth rate with the mean doubling time increasing from 89 min in the wt control to 97  PMID:37907194
- MCM6: null, heterozygous diploid, reduction in growth rate with the mean doubling time increasing from 89 min in the wt control to 102 PMID:37907194
- MCM7: null, heterozygous diploid, reduction in growth rate with the mean doubling time increasing from 89 min in the wt control to 108 PMID:37907194
- MDL1 (ATP-binding cassette permease MDL1): overexpression, classical genetics, 3-fold reduction in growth rate relative to wt PMID:39065789
- MET30: activation, classical genetics, YPL, slight growth defect in rich YPL media PMID:39378345; activation, classical genetics, minimal sulfur-free lactate with homocysteine, slight growth defect in homocysteine supplemented sulfur-starved cells PMID:39378345
- MET4: activation, classical genetics, SD, longer lag phase and markedly lower specific growth rate compared to wt in SD medium; partially impr PMID:42236438
- MFB1: null, classical genetics, longer mean generation time compared to age-matched wt cells, indicative of a role in yeast healthsp PMID:26839174
- NAT3: null, classical genetics, basal medium, exhibits biphasic growth defect, with a greater defect in the second exponential phase than in the f PMID:15229224
- NCS2: null, classical genetics, permissive temperature (30°C) PMID:17018299
- NCS6: null, classical genetics PMID:17592039
- NFI1: null, classical genetics, reduced growth rate compared to wt PMID:31098407
